Organism: Homo sapiens
Source: MSigDB 2026.2.Hs, Human Phenotype Ontology

Members (18):
CORO1A, B2M, CARD11, SEC61A1, CD19, HYOU1, IKBKG, TRAF3, IRAK4, CR2, RNF31, PTCRA, TNFRSF13C, ICOS, CASP8, ITPR3, SASH3, TNFRSF13B

Gene set: HP_DECREASED_SPECIFIC_ANTIBODY_RESPONSE_TO_UNCONJUGATED_POLYSACCHARIDE_VACCINE
Decreased specific antibody response to unconjugated polysaccharide vaccine. A reduced ability to synthesize postvaccination antibodies against unconjugated polysaccharides in vaccines, as measured by antibody titer determination following vaccination. [PMID:26018535]
Exact source: HP:0410299
